Organism: Homo sapiens
Source: Harmonizome dataset KEGG Pathways
Set type: pathway
Association: protein-pathway associations from curated pathways
Measurement: association by literature curation

Genes (17):
IDUA, HPSE, HPSE2, GUSB, HYAL2, HEXA, LCT, GNS, IDS, SPAM1, HYAL1, NAGLU, ARSB, GALNS, HGSNAT, GLB1, HEXB

Gene list: glycosaminoglycan degradation
The chemical reactions and pathways resulting in the breakdown of glycosaminoglycans, any one of a group of polysaccharides that contain amino sugars. (Gene Ontology, GO_0006027)
Link: http://www.genome.jp/kegg/pathway/hsa/hsa00531.html
